Organism: Rattus norvegicus
Source: miEAA, miRTarBase mature

microRNAs (1):
rno-miR-17-5p

microRNA set: Canx
